acyl-CoA dehydrogenase activity (GO:0003995)
Caenorhabditis elegans, WormEnrichr library GO Molecular Function AutoRIF Predicted zscore

Set type: genes predicted for the term from their co-expression with genes already linked to it

Genes (200):
aagr-2, abhd-3.2, acdh-1, acer-1, aco-2, acox-1.4, acp-6, acs-11, acs-19, ads-1, alh-1, alh-8, aqp-1, aqp-7, asp-2, asp-3, asp-4, atic-1, B0222.5, B0302.5, B0303.11, bas-1, bcat-1, bckd-1B, best-7,
C05D12.2, C05D2.8, C10A4.10, C18B2.5, C18E9.9, C23H3.2, C30G12.2, C31H5.6, C32F10.8, C44H9.6, C46G7.2, C49A9.2, cah-4, cept-1, cgt-2, clec-1, clec-160, clec-48, clec-56, clec-83, cnnm-2, col-160, col-42, col-98, cpl-1,
cpr-6, cpt-5, cyp-25A2, cyp-34A8, ddo-2, del-6, DH11.2, dhs-3, dlat-1, drd-1, E04F6.15, ech-7, elo-1, elo-2, elo-5, elo-6, ent-7, epic-1, exc-15, F25B5.3, F25E2.2, F32D8.12, F35C8.5, F35E12.10, F38B6.4,
F46H5.7, F55A11.6, F56F10.1, fard-1, fat-2, fat-4, fat-6, folt-2, fshr-1, gcp-2.1, gcst-1, ges-1, gldc-1, gpd-2, gpd-3, gpdh-3, gst-36, gta-1, H06H21.8, hacd-1, hach-1, hpd-1, hphd-1, hpo-34, hsp-43,
hum-8, idhg-2, ilys-5, ipgm-1, K02D10.1, K07E3.4, K08C7.1, K12H4.7, kat-1, kola-2, kola-5, lbp-6, ldp-1, lec-5, lec-6, lron-7, ltah-1.2, lys-8, mct-3, mdh-1, msra-1, ndg-4, nhr-110, nhr-27, nkb-3,
nlp-40, nrf-6, nrfl-1, nspg-13, nspg-6, nspg-7.1, nspg-9, pacs-1, papl-1, pck-2, pcp-1, PDB1.1, pept-2, pes-9, pfas-1, pgm-1, pmp-5, pmt-1, pmt-2, pod-2, pqn-22, prel-3, ptr-24, pxmp-4, pyc-1,
R09H10.5, R10H10.3, R31.2, rme-1, rpl-22, rpl-9, rps-14, rps-17, rps-18, rps-20, rps-3A, slc-17.6, spl-1, sptl-1, srdh-1, str-176, T02C5.1, T02G5.7, T05E12.6, T10B5.7, T19D12.2, T21C9.6, T21H3.1, T25B9.9, T28F3.8,
tald-1, tmem-135, tpi-1, tre-2, tre-3, ttr-41, ttr-44, ttr-46, ugt-17, unc-27, VF13D12L.3, vha-6, Y37D8A.2, Y43C5A.2, Y69A2AR.18, Y73B6BL.31, Y7A5A.1, zip-3, zipt-2.1, ZK1320.3, ZK1320.9, ZK1321.4, ZK593.3, ZK809.8, zmp-4
